# U2-type catalytic step 2 spliceosome (GO:0071007)

Organism: Mus musculus
Source: miEAA, GO Annotations indirect mature

microRNAs (29):
- mmu-miR-125a-5p
- mmu-miR-125b-1-3p
- mmu-miR-125b-5p
- mmu-miR-136-5p
- mmu-miR-149-5p
- mmu-miR-181a-5p
- mmu-miR-1896
- mmu-miR-1904
- mmu-miR-1950
- mmu-miR-19b-3p
- mmu-miR-223-3p
- mmu-miR-301b-3p
- mmu-miR-3064-5p
- mmu-miR-3071-5p
- mmu-miR-3085-3p
- mmu-miR-3097-3p
- mmu-miR-3104-3p
- mmu-miR-328-3p
- mmu-miR-34b-5p
- mmu-miR-351-5p
- mmu-miR-509-5p
- mmu-miR-5119
- mmu-miR-541-5p
- mmu-miR-544-3p
- mmu-miR-670-5p
- mmu-miR-717
- mmu-miR-758-3p
- mmu-miR-7b-5p
- mmu-miR-9-5p
